decreased circulating creatine kinase level
Mus musculus, Mouse Genome Informatics, Mammalian Phenotype annotations of single-gene genotypes

a reduction in the concentration in the blood of an enzyme that catalyzes the reversible transfer of creatine to phosphocreatine

Identifier: MP:0010091
Synonyms: decreased circulating CK level; decreased circulating CPK level; decreased circulating creatine phosphokinase level; decreased circulating creatinine kinase level; decreased circulating phospho-creatine kinase level; reduced circulating CK level
Parent terms: is a abnormal circulating creatine kinase level; is a decreased circulating enzyme level; is a decreased creatine kinase level

Genes whose perturbation gives this phenotype (4):
- Trim29 (tripartite motif-containing 29): Trim29<tm1a(EUCOMM)Wtsi>/Trim29<tm1a(EUCOMM)Wtsi> PMID:38664417
- Pcmt1 (protein-L-isoaspartate (D-aspartate) O-methyltransferase 1): Pcmt1<tm1Shs>/Pcmt1<tm1Shs> PMID:9482793
- Fcgr3 (Fc receptor, IgG, low affinity III): Fcgr3<tm1b(EUCOMM)Hmgu>/Fcgr3<tm1b(EUCOMM)Hmgu>
- Trp53 (transformation related protein 53): Trp53<tm1b(EUCOMM)Hmgu>/Trp53<+>
